Transcription factor: ZBTB18 (zinc finger and BTB domain containing 18)
Species: Homo sapiens
Database: ChEA3 tissue library, lung
Content: genes co-expressed with the factor in samples of this tissue

Co-expressed genes (299):
NEUROG2, HAPLN4, IGFBPL1, CHRNA1, PGA5, WFIKKN2, SHD, PCBP4, CAV3, ITGA7, KIF13A, CHRNA3, RASL11B, UNC5B, TAC3, KRTAP4-2, MACO1, SEMA5B, KLHL40, WDR26, NCS1, SCG2, KRTAP4-4, CUZD1, FBXL7,
MICAL1, MCC, RNF112, HSPA12A, ZDHHC22, TRAK2, KRTAP9-2, ENC1, ATOH8, MAPK8IP1, FAM222A, SPMAP2, AGAP3, MAPK8IP3, CRYBG3, SH3PXD2A, MYO1B, SEMA6B, ANKS1A, ZNF106, ACTN3, RBM24, AFF4, TAS1R1, MIB1,
TTYH2, SLC44A3, CITED1, LRRTM2, PDZRN3, IP6K3, PAMR1, KRTAP9-8, TSPAN9, RBFOX2, FBXO10, HES6, TTC3, SPAG9, ANK2, MAPKAPK2, B3GALT2, DYRK1A, NNAT, MAN2A1, SSBP3, GRIK2, RELL1, ZC3H11A, RASSF3,
FRZB, DLL3, TRIM26, C14orf132, SNCAIP, KIF1B, NUP58, LZTS1, AKT1, TCF20, PTPRG, KRTAP1-3, CHN1, LDB1, ICAM5, SMAD5, GLCE, ZCCHC24, STXBP1, SERPINI1, PBXIP1, INSRR, MTRNR2L4, ASS1, ZNF462,
GPR142, SEMA6D, ECM1, TRIM44, PTK7, CCDC177, TBC1D16, KIAA0232, MTCL2, ATP2B3, PDPK1, APPBP2, SYT7, TOP2B, EBF3, BPNT2, AC009014.3, CHD4, MTOR, GPSM2, ZDHHC21, NEUROD4, EDEM3, SNX30, VWCE,
SLC41A1, ECPAS, DDB1, CEND1, ZFTA, DBN1, COPA, ARHGEF2, LRIG1, KALRN, ATG2B, AMPH, PRDM8, ARHGAP20, AC007919.18, GTF3C1, C1QL1, BRINP1, CLCN5, HDLBP, DESI2, MTX3, AGAP1, NKAIN1, TSPYL5,
ULBP3, RANBP2, PTPN5, SCARB2, SMAD4, HS6ST1, PLD3, ACBD3, RAB26, ARHGEF25, CDC42BPA, TANC1, LRCH2, RAB11FIP5, CNIH2, ZMYM4, RHBDF1, FRMPD4, KLHL41, KCNK12, PI4KA, GLT8D2, HIPK3, INSYN2B, SH3GL2,
NECAB3, RPRML, SNX33, ATP1A3, PAFAH1B1, NTRK1, CUL7, CLTC, KLHDC10, CPEB4, UBE4A, FMNL2, STK32A, SEL1L3, APBA2, CASD1, CCNY, ACVR1B, SLK, DACT1, JADE3, PJA2, ST13, PLXNA1, HECW2,
TEAD1, CAMSAP1, TP53INP1, COL13A1, RHBDL3, ZBTB40, THBS3, ANTXR2, ABCD3, FZD1, PRICKLE2, ACAP3, WDFY3, ACOX1, CHRND, HCFC2, UBR3, EPC2, CDK14, ARHGEF11, GAB2, ZBTB46, HS3ST5, ARHGAP42, LHX9,
DYNC1LI2, FITM1, AP2A2, AGO1, PIP4K2B, MED13, SKIC3, CHRNG, TBC1D2B, SH3RF1, CELF1, SDK1, PRSS12, GUCD1, PICALM, CHRD, IPO8, TRIM3, RUNX1T1, TAF5L, TRIP12, PPP4R1, PLLP, PTPRU, DOP1A,
PPFIA4, TGFB3, UNC13B, PTPRS, LPCAT1, CNN3, KIDINS220, MRPL50P2, TTC39A, ELOA, AFAP1, P4HA2, MEX3C, COPG1, COL10A1, MAPK8, TECPR1, FBXW11, INHBE, CDKL2, ARSD, CMTR1, ST3GAL5, RHOU, TP53BP1,
GRAMD4, RP11-206P5.2, ZMYM2, SALL1, GKAP1, ALDH18A1, SLC26A10P, TMEM63B, MAP4K4, EPB41L5, AFDN, JMY, C3orf80, RGL1, SNX19, PGM3, SLC35E2B, BCAT1, DNM2, RRM2B, XPR1, ARHGAP12, BIVM-ERCC5, NAXD
